Organism: Homo sapiens
Source: Gene Ontology annotations
Aspect: biological process
Evidence codes: IEA electronic annotation

Genes annotated directly (1):
- SLC17A5 (solute carrier family 17 member 5): involved in, IEA

GO term: D-glucuronate transmembrane transport
The process in which D-glucuronate, the D-enantiomer of glucuronate, is transported across a lipid bilayer, from one side of a membrane to the other.
Identifier: GO:0042874
Parent terms: is a glucuronate transmembrane transport
